# carboxypeptidase activity

Organism: Xenopus laevis
Source: Gene Ontology annotations
Aspect: molecular function
Evidence codes: IEA electronic annotation

Catalysis of the hydrolysis of a single C-terminal amino acid residue from a polypeptide chain.

Genes annotated directly: enables, IEA (9):
- ace2.L (angiotensin converting enzyme 2 L homeolog)
- ace2.S (angiotensin converting enzyme 2 S homeolog)
- cpa6.L (carboxypeptidase A6 L homeolog)
- cpa6.S (carboxypeptidase A6 S homeolog)
- cpb1.S (carboxypeptidase B1 S homeolog)
- cpe.L (carboxypeptidase E L homeolog)
- cpe.S (carboxypeptidase E S homeolog)
- cpn1.S (carboxypeptidase N subunit 1 S homeolog)
- cpo.2.L (carboxypeptidase O gene 2 L homeolog)

Further genes annotated to more specific terms (29):
- aebp1.L (AE binding protein 1 L homeolog)
- agbl1.L (AGBL carboxypeptidase 1 L homeolog)
- agbl1.S (AGBL carboxypeptidase 1 S homeolog)
- agbl2.L (AGBL carboxypeptidase 2 L homeolog)
- agbl5.L (AGBL carboxypeptidase 5 L homeolog)
- agbl5.S (AGBL carboxypeptidase 5 S homeolog)
- agtpbp1.L (ATP/GTP binding carboxypeptidase 1 L homeolog)
- agtpbp1.S (ATP/GTP binding carboxypeptidase 1 S homeolog)
- cpa1.L (carboxypeptidase A1 L homeolog)
- cpa1.S (carboxypeptidase A1 S homeolog)
- cpb2.L (carboxypeptidase B2 L homeolog)
- cpb2.S (carboxypeptidase B2 S homeolog)
- cpd.L (carboxypeptidase D L homeolog)
- cpm.L (carboxypeptidase M L homeolog)
- cpm.S (carboxypeptidase M S homeolog)
- cpo.3.L (carboxypeptidase O gene 3 L homeolog)
- cpo.L (carboxypeptidase O gene 1 L homeolog)
- cpvl.L (carboxypeptidase, vitellogenic-like L homeolog)
- cpxm1.L (carboxypeptidase X (M14 family), member 1 L homeolog)
- cpxm2.L (carboxypeptidase X (M14 family), member 2 L homeolog)
- cpxm2.S (carboxypeptidase X (M14 family), member 2 S homeolog)
- cpz.S (carboxypeptidase Z S homeolog)
- ctsa.L (cathepsin A L homeolog)
- ctsz.L (cathepsin Z L homeolog)
- ctsz.S (cathepsin Z S homeolog)
- naalad2.L (N-acetylated alpha-linked acidic dipeptidase 2 L homeolog)
- prcp.L (prolylcarboxypeptidase L homeolog)
- prcp.S (prolylcarboxypeptidase S homeolog)
- scpep1.L (serine carboxypeptidase 1 L homeolog)

Identifier: GO:0004180
Parent terms: is a exopeptidase activity
Child terms with annotated genes: metallocarboxypeptidase activity (29); serine-type carboxypeptidase activity (5); cysteine-type carboxypeptidase activity (2)
